# tail dorsal root ganglion

Organism: Mus musculus
Source: Alliance of Genome Resources curated wild-type expression
Aspect: anatomical structure

Genes expressed here (70):
- Wasf3 (WASP family, member 3): (TS23, RNA in situ) PMID:21267068
- Abhd11 (abhydrolase domain containing 11): (TS23, RNA in situ) PMID:21267068
- Ywhab (tyrosine 3-monooxygenase/tryptophan 5-monooxygenase activation protein, beta polypeptide): (TS23, RNA in situ) PMID:21267068
- Lrrc42 (leucine rich repeat containing 42): (TS23, RNA in situ) PMID:21267068
- Adipor2 (adiponectin receptor 2): (TS23, RNA in situ) PMID:21267068
- Lrrn1 (leucine rich repeat protein 1, neuronal): (TS23, RNA in situ) PMID:21267068
- Mrps30 (mitochondrial ribosomal protein S30): (TS23, RNA in situ) PMID:21267068
- Sergef (secretion regulating guanine nucleotide exchange factor): (TS23, RNA in situ) PMID:21267068
- Dcun1d5 (defective in cullin neddylation 1 domain containing 5): (TS23, RNA in situ) PMID:21267068
- Echdc2 (enoyl Coenzyme A hydratase domain containing 2): (TS23, RNA in situ) PMID:21267068
- Ifi44l (interferon-induced protein 44 like): (TS23, RNA in situ) PMID:21267068
- Dbr1 (debranching RNA lariats 1): (TS23, RNA in situ) PMID:21267068
- Rmp64 (ribonuclease MRP subunit p64): (TS23, RNA in situ) PMID:21267068
- Pja2 (praja ring finger ubiquitin ligase 2): (TS23, RNA in situ) PMID:21267068
- S100a10 (S100 calcium binding protein A10 (calpactin)): (TS23, RNA in situ) PMID:21267068
- Mmgt1 (membrane magnesium transporter 1): (TS23, RNA in situ) PMID:21267068
- Mapk1ip1 (mitogen-activated protein kinase 1 interacting protein 1): (TS23, RNA in situ) PMID:21267068
- Med25 (mediator complex subunit 25): (TS23, RNA in situ) PMID:21267068
- Gstm5 (glutathione S-transferase, mu 5): (TS23, RNA in situ) PMID:21267068
- Pex5 (peroxisomal biogenesis factor 5): (TS23, RNA in situ) PMID:21267068
- Fchsd2 (FCH and double SH3 domains 2): (TS23, RNA in situ) PMID:21267068
- Hsd17b7 (hydroxysteroid (17-beta) dehydrogenase 7): (TS23, RNA in situ) PMID:21267068
- Prkar1a (protein kinase, cAMP dependent regulatory, type I, alpha): (TS23, RNA in situ) PMID:21267068
- Snap91 (synaptosomal-associated protein 91): (TS23, RNA in situ) PMID:21267068
- Nxt1 (NTF2-related export protein 1): (TS23, RNA in situ) PMID:21267068
- Atp6v1b1 (ATPase, H+ transporting, lysosomal V1 subunit B1): (TS23, RNA in situ) PMID:21267068
- Tubg2 (tubulin, gamma 2): (TS23, RNA in situ) PMID:21267068
- Slc25a46 (solute carrier family 25, member 46): (TS23, RNA in situ) PMID:21267068
- Ipo13 (importin 13): (TS23, RNA in situ) PMID:21267068
- Arxes1 (adipocyte-related X-chromosome expressed sequence 1): (TS23, RNA in situ) PMID:21267068
- Armh4 (armadillo-like helical domain containing 4): (TS23, RNA in situ) PMID:21267068
- Rheb (Ras homolog enriched in brain): (TS23, RNA in situ) PMID:21267068
- Msh2 (mutS homolog 2): (TS23, RNA in situ) PMID:21267068
- Bmerb1 (bMERB domain containing 1): (TS23, RNA in situ) PMID:21267068
- Ciapin1 (cytokine induced apoptosis inhibitor 1): (TS23, RNA in situ) PMID:21267068
- Zfp184 (zinc finger protein 184 (Kruppel-like)): (TS23, RNA in situ) PMID:21267068
- Zfp536 (zinc finger protein 536): (TS23, RNA in situ) PMID:21267068
- Shisa4 (shisa family member 4): (TS23, RNA in situ) PMID:21267068
- Trip4 (thyroid hormone receptor interactor 4): (TS23, RNA in situ) PMID:21267068
- Atp1a2 (ATPase, Na+/K+ transporting, alpha 2 polypeptide): (TS23, RNA in situ) PMID:21267068
- Agk (acylglycerol kinase): (TS23, RNA in situ) PMID:21267068
- Taf13 (TATA-box binding protein associated factor 13): (TS23, RNA in situ) PMID:21267068
- Asns (asparagine synthetase): (TS23, RNA in situ) PMID:21267068
- Cisd1 (CDGSH iron sulfur domain 1): (TS23, RNA in situ) PMID:21267068
- Ccm2 (cerebral cavernous malformation 2): (TS23, RNA in situ) PMID:21267068
- Nipal3 (NIPA-like domain containing 3): (TS23, RNA in situ) PMID:21267068
- Mecp2 (methyl CpG binding protein 2): (TS23, RNA in situ) PMID:21267068
- Arhgap39 (Rho GTPase activating protein 39): (TS23, RNA in situ) PMID:21267068
- Dnajb6 (DnaJ heat shock protein family (Hsp40) member B6): (TS23, RNA in situ) PMID:21267068
- Arpp21 (cyclic AMP-regulated phosphoprotein, 21): (TS23, RNA in situ) PMID:21267068
- Utp4 (UTP4 small subunit processome component): (TS23, RNA in situ) PMID:21267068
- Lypla2 (lysophospholipase 2): (TS23, RNA in situ) PMID:21267068
- Prmt1 (protein arginine N-methyltransferase 1): (TS23, RNA in situ) PMID:21267068
- Ehd3 (EH-domain containing 3): (TS23, RNA in situ) PMID:21267068
- Cep68 (centrosomal protein 68): (TS23, RNA in situ) PMID:21267068
- Lad1 (ladinin): (TS23, RNA in situ) PMID:21267068
- Ppm1h (protein phosphatase 1H (PP2C domain containing)): (TS23, RNA in situ) PMID:21267068
- Cenpo (centromere protein O): (TS23, RNA in situ) PMID:21267068
- Cflar (CASP8 and FADD-like apoptosis regulator): (TS23, RNA in situ) PMID:21267068
- Gcnt1 (glucosaminyl (N-acetyl) transferase 1, core 2): (TS23, RNA in situ) PMID:21267068
- Ankmy2 (ankyrin repeat and MYND domain containing 2): (TS23, RNA in situ) PMID:21267068
- Cabp4 (calcium binding protein 4): (TS23, RNA in situ) PMID:21267068
- Kri1 (KRI1 homolog): (TS23, RNA in situ) PMID:21267068
- Mprip (myosin phosphatase Rho interacting protein): (TS23, RNA in situ) PMID:21267068
- Cntn2 (contactin 2): (TS23, RNA in situ) PMID:21267068
- Ngly1 (N-glycanase 1): (TS23, RNA in situ) PMID:21267068
- Riox2 (ribosomal oxygenase 2): (TS23, RNA in situ) PMID:21267068
- Zfp772 (zinc finger protein 772): (TS23, RNA in situ) PMID:21267068
- Reps1 (RalBP1 associated Eps domain containing protein): (TS23, RNA in situ) PMID:21267068
- Psma3 (proteasome subunit alpha 3): (TS23, RNA in situ) PMID:21267068

Identifier: EMAPA:18372
Parent terms: is a dorsal root ganglion; part of tail ganglion
